Organism: Homo sapiens
Source: Enrichr library Rummagene signatures
Set type: gene sets mined from supplementary tables of open-access papers
Resource: https://rummagene.com/

Labelled up (258):
SCGB3A2, SP8, CAPSL, DLX5, ELF3, IBSP, IGF2BP2, ANXA2, HOXC13, LILRA3, CXCL13, CHRNA9, CIBAR2, EREG, PRRX2, COL1A1, TAFA3, MMP9, MAK, S100A9, RARRES1, IFI30, CHI3L1, COL4A2, SHOX2,
CXCL6, EGFL6, LCN2, HOXA2, CD163, BMP5, KRT18, OR51E1, TREM1, PCOLCE, CFAP73, SERPINE1, ORM2, FCGR2B, CXCL1, DLK1, PPBP, HMGA2, CFAP161, LOXL2, NTS, AREG, STOML3, POSTN, EPHX3,
GATA3, SLPI, CCL3, CXCL5, COL13A1, CCL18, IL1RN, HOXA1, CCL3L1, HOXB3, GATA4, KRT16, HOXB13, AQP9, PHLDA2, REG1A, TMEM190, CAPN6, HOXC9, PTPN22, PTX3, TDO2, FCGR3A, SPP1, LILRA1,
COL6A2, HOXD11, SRPX2, PLA2G5, FCGR2A, SYNPO, COL6A3, LGR6, CXCL3, ORM1, HOXA5, ESM1, CD248, LUM, MMP19, HOXB4, CNPY1, ANKRD66, ADAM12, CLEC5A, PDLIM4, DMRTA2, ROPN1L, MMP8, TMPRSS7,
TLE6, NAMPT, MMP7, MEDAG, CCL2, SOCS3, DRC1, LILRA6, STC1, C6, KDELR3, HOXA6, RARRES2, HOXC8, HCAR2, CLCF1, STEAP3, HPD, CA3, NUP62CL, HPR, COL8A1, FAM216B, CCL20, FCGBP,
BPIFB4, CD300E, TNFRSF12A, THBD, CCL3L3, C4A, F13A1, GDF15, GPX8, MMP13, LILRA4, DES, POU2F3, HOATZ, MMP14, HOXB7, SAA4, FMOD, NOS2, COL4A1, HK3, DKK1, HOXA7, COL5A2, SPOCD1,
COL1A2, STAC, FABP5, EYA4, BCL2A1, REG1B, MMP11, TNFAIP6, DYNLT5, KRT75, MCEMP1, FN1, EN1, ADAMTS2, HOXA9, NKX2-5, MMP12, FCGR3B, S100A4, HOXA3, RASEF, IL2RA, HOXD13, ANXA2P2, HAMP,
UTF1, CHRDL2, FABP5P3, TIMP1, THBS1, HTRA3, EN2, COL5A1, SCNN1B, IGFBP2, CXCL2, CDHR4, DPP4, MEOX2, SLC11A1, BCAT1, HMOX1, EMP3, LTF, DPPA4, MAP3K19, S100A8, LILRB5, SAA1, PLAUR,
MYL11, HOXA4, TWIST2, FCGR2C, HOXD10, OSR2, PLA2G2A, C4B_2, ATP4B, TUBA1C, HS3ST3B1, DDIT4L, MARCO, MYBPH, NNMT, PITX2, LBP, SEC61G, CFAP100, PRF1, SAA2, VGLL2, TNMD, KCTD14, CFAP107,
IL7R, IGFBP3, AGR3, MYOG, ARL14EPL, SLAMF9, CFAP141, LILRA2, CFAP45, GJB2, COMP, G0S2, ACTG2, LRRC71, KCNJ15, ALDH1A3, HOXC11, CCL7, DNAAF6, LILRB1, MMP1, HP, EBF2, HCAR3, MYO1G,
LOX, COL3A1, C4B, CLDN14, HOXC10, LILRB2, MYL4, ANPEP

Set: PMC6756894-aging-11-102205-s003.xlsx-up-DEGs 254 In CGGA-Supplementary Dataset 1
Study: PMC6756894
